mitochondrial DNA depletion syndrome 15
Danio rerio, Alliance of Genome Resources disease annotations

A mitochondrial DNA depletion syndrome that is characterized by severe intrauterine growth restriction, neonatal-onset hypoglycemia and liver dysfunction, mitochondrial DNA depletion in liver and skeletal muscle, and abnormal mitochondrial morphology observed in skeletal muscle and has material basis in homozygous mutation in the TFAM gene on chromosome 10q21.

Identifier: DOID:0080337
Synonyms: mitochondrial DNA depletion syndrome 15 (hepatocerebral type); MTDPS15; TFAM-related condition
Parent terms: is a autosomal recessive disease; is a mitochondrial DNA depletion syndrome; is a hepatic encephalopathy; is a mitochondrial myopathy
Evidence codes: IEA electronic annotation

Associated genes (1):
- tfam (transcription factor A, mitochondrial): implicated via orthology, IEA based on TFAM (Dme), TFAM (Hsa)
